Organism: Arabidopsis thaliana
Source: Gene Ontology annotations
Aspect: biological process
Evidence codes: IBA biological aspect of ancestor

Genes annotated directly (1):
- AT3G61080 (Protein kinase superfamily protein): involved in, IBA

GO term: protein deglycation
The removal of a sugar or dicarbonyl from a glycated protein.
Identifier: GO:0036525
Parent terms: is a protein repair; is a protein modification process
